Wolfram syndrome
Homo sapiens, GenCC gene-disease validity submissions

Identifier: MONDO:0018105

Genes (2):
- WFS1 (wolframin ER transmembrane glycoprotein): definitive (autosomal recessive, ClinGen) PMID:12754709 PMID:12913071; supportive (autosomal recessive, Orphanet) PMID:12913071 PMID:16806192
- CISD2 (CDGSH iron sulfur domain 2): definitive (autosomal recessive, ClinGen) PMID:17846994 PMID:19451219; supportive (autosomal recessive, Orphanet)
